Organism: Homo sapiens
Source: Harmonizome dataset GeneRIF Biological Term Annotations
Set type: biological term
Association: gene-biological term associations from literature-supported statements describing functions of genes
Measurement: association by literature curation

Genes (90):
ABCC1 ABCC2 BCL3 BCL6 BRD4 BUB1 CALR CARM1 CCL22 CCND1 CCND2 CCNT1 CD40 CD44 CDC20 CDK4 CDKN1A CFLAR CHEK2 CHUK CREB1 CREBBP CROCC CRTC1 CRTC2
CXCL12 CXCR4 EIF3E ELAVL4 ELL2 EP300 ERBIN FAS FOXO4 FSCN1 FUT7 HDAC1 HDAC7 HLA-A HRAS HSP90AA1 ICAM1 IFN1@ IKBKB IKBKG IL13 IL16 IL17A IL1A JUND
LGALS1 MAP3K7 MDC1 MIR146A MMP7 NEDD9 NFKB1 NFKBIZ PDLIM2 PIN1 PPP2R1A PRKDC PTTG1 RB1 RELA RNASET2 RNF4 RTN4 SCRIB SMAD2 SMAD3 SMAD4 SMARCA4 SPP1 SRF
SUV39H1 TAB2 TAL1 TERT TGFB1 TNFRSF9 TP53 TRB TRIM21 TXN UBE2N UPF1 VEGFA XRCC5 ZNF268

Gene set: tax
